membrane-bounded vesicle (part 1 of 2)
Homo sapiens, Enrichr library Jensen COMPARTMENTS

Set type: proteins located in a subcellular compartment
Resource: http://compartments.jensenlab.org/

Genes (3510):
A1BG, A2M, A2ML1, A4GALT, A8K854, AAK1, AARS1, AASDHPPT, ABAT, ABCA1, ABCA12, ABCA2, ABCA3, ABCB1, ABCB11, ABCB4, ABCB6, ABCC1, ABCC11, ABCC4, ABCC8, ABHD14A, ABHD14B, ABHD2, ABHD6,
ABHD8, ABI1, ACAA2, ACACA, ACADM, ACADSB, ACAT1, ACAT2, ACE, ACE2, ACLY, ACMSD, ACO1, ACOT11, ACOT13, ACOT2, ACOT7, ACP1, ACP2, ACP3, ACP5, ACR, ACRBP, ACRV1, ACSBG1,
ACSL4, ACSM1, ACTA1, ACTA2, ACTB, ACTBL2, ACTC1, ACTG1, ACTG2, ACTN1, ACTN2, ACTN4, ACTR1A, ACTR1B, ACTR2, ACTR3, ACTR3B, ACTR3C, ACVR1B, ACY1, ACY3, ACYP1, ADA, ADAM10, ADAM15,
ADAM8, ADAM9, ADAMTS3, ADCY1, ADD2, ADGRE5, ADGRG1, ADGRG2, ADGRV1, ADH5, ADH6, ADIPOQ, ADIRF, ADSS2, AEBP1, AFM, AFTPH, AGA, AGAP2, AGFG1, AGMAT, AGRN, AGRP, AGT, AGTRAP,
AHCTF1, AHCY, AHCYL1, AHNAK, AHNAK2, AHSA1, AHSG, AIF1L, AIMP1, AK1, AK2, AK4, AKAP3, AKR1A1, AKR1B1, AKR1B10, AKR1C1, AKR1C3, AKR1C4, AKR1D1, AKR1E2, AKR7A2, AKR7A3, ALAD, ALB,
ALCAM, ALDH16A1, ALDH1A1, ALDH1A3, ALDH1L1, ALDH1L2, ALDH2, ALDH3A2, ALDH6A1, ALDH7A1, ALDH8A1, ALDH9A1, ALDOA, ALDOB, ALDOC, ALK, ALOX12, ALOX15B, ALPL, ALYREF, AMBP, AMBRA1, AMN, AMOT, AMPH,
AMY1A, AMY1B, AMY1C, AMY2A, AMY2B, ANG, ANGPT1, ANGPTL1, ANGPTL2, ANGPTL6, ANKFY1, ANKRD27, ANO1, ANO6, ANP32B, ANP32E, ANPEP, ANTXR1, ANXA1, ANXA11, ANXA13, ANXA2, ANXA3, ANXA4, ANXA5,
ANXA6, ANXA7, ANXA8L1, ANXA9, AOC1, AOX1, AP1AR, AP1B1, AP1G1, AP1G2, AP1M1, AP1M2, AP1S1, AP1S2, AP1S3, AP2A1, AP2A2, AP2B1, AP2M1, AP2S1, AP3B1, AP3B2, AP3M1, AP3M2, AP3S1,
AP3S2, AP4M1, APAF1, APBA1, APBA2, APCS, APEH, APH1B, APLP2, APMAP, APOA1, APOA2, APOA4, APOB, APOC1, APOC2, APOC3, APOD, APOE, APOH, APOM, APP, APPBP2, APPL1, APPL2,
APRT, AQP1, AQP2, AQP5, AQP6, ARC, ARCN1, AREG, ARF1, ARF3, ARF4, ARF5, ARF6, ARFGEF2, ARFGEF3, ARG1, ARHGAP1, ARHGAP21, ARHGAP23, ARHGAP30, ARHGDIA, ARHGDIB, ARHGDIG, ARHGEF12, ARHGEF18,
ARHGEF2, ARL1, ARL14, ARL15, ARL2, ARL3, ARL6, ARL6IP5, ARL8A, ARL8B, ARMC3, ARMC9, ARPC1A, ARPC1B, ARPC2, ARPC3, ARPC4, ARPC5, ARPC5L, ARRB1, ARRB2, ARRDC1, ARRDC4, ARSA, ARSB,
ARSD, ARSF, ARSL, ART3, ASAH1, ASH1L, ASL, ASPA, ASS1, ASTL, ASTN1, ASTN2, ASXL1, ATAD2, ATG12, ATG14, ATG5, ATIC, ATM, ATP10B, ATP13A2, ATP1A1, ATP1B1, ATP1B3, ATP2B1,
ATP2B2, ATP5F1A, ATP5F1B, ATP5F1C, ATP5MF, ATP5MG, ATP5MK, ATP5PB, ATP5PD, ATP5PO, ATP6AP1, ATP6AP2, ATP6V0A1, ATP6V0A2, ATP6V0A4, ATP6V0B, ATP6V0C, ATP6V0D1, ATP6V0D2, ATP6V0E1, ATP6V0E2, ATP6V1A, ATP6V1B1, ATP6V1B2, ATP6V1C1,
ATP6V1C2, ATP6V1D, ATP6V1E1, ATP6V1E2, ATP6V1F, ATP6V1G1, ATP6V1G2, ATP6V1H, ATP7A, ATP8A1, ATP8B3, ATRN, AUP1, AVP, AXIN1, AXIN2, AXL, AZGP1, AZIN2, AZU1, B2M, B3GAT3, B3GNT1, B3GNT2, B3GNT8,
B4DRE7, B4GALT1, B4GALT3, B4GALT5, BACE1, BAIAP2, BAIAP2L1, BAIAP2L2, BANF1, BASP1, BAX, BBOX1, BCAM, BCAP31, BCAS1, BCL2L1, BCL2L2, BCL2L2-PABPN1, BCR, BDH2, BDNF, BECN1, BEND7, BET1, BEX5,
BGLAP, BGN, BHMT, BHMT2, BID, BKGD, BLMH, BLOC1S1, BLOC1S3, BLOC1S5, BLOC1S6, BLVRA, BLVRB, BMF, BMP1, BMP3, BMP5, BMP6, BMP7, BOLA2, BOLA2B, BPGM, BPHL, BPI, BPIFA2,
BPIFB1, BPIFB2, BPNT1, BPTF, BRCA2, BRK1, BROX, BRSK1, BSG, BST1, BST2, BTD, BTG2, BTN2A1, BTN2A2, C11orf52, C16orf89, C19orf18, C1GALT1C1, C1orf116, C1QA, C1QB, C1QC, C1QTNF3, C1QTNF5,
C1QTNF9B, C1R, C1RL, C1S, C2, C2CD5, C3, C3W5P5, C4A, C4B, C5, C5AR1, C5orf46, C6, C6orf120, C6orf58, C7, C8A, C8B, C8G, C9, CA1, CA2, CA4, CA6,
CAB39, CAB39L, CACNA2D1, CACNG2, CACNG3, CACNG4, CACNG8, CACTIN, CACYBP, CAD, CADM1, CADM4, CADPS, CADPS2, CALB1, CALHM5, CALM1, CALM2, CALM3, CALML3, CALML5, CALR, CALU, CALY, CAMK2A,
CAMK2B, CAMK2D, CAMK2G, CAMK4, CAMKV, CAMP, CAND1, CANT1, CANX, CAP1, CAPG, CAPN1, CAPN11, CAPN2, CAPN5, CAPN7, CAPNS1, CAPS, CAPZA1, CAPZA2, CAPZA3, CAPZB, CARD11, CARHSP1, CARMIL1,
CARTPT, CASP14, CAT, CATSPER3, CATSPER4, CAV1, CAV2, CBARP, CBLC, CBR1, CBY2, CC2D1A, CCDC180, CCDC25, CCDC30, CCDC88A, CCL28, CCN5, CCNY, CCT2, CCT3, CCT4, CCT5, CCT6A, CCT7,
CCT8, CCZ1, CCZ1B, CD101, CD14, CD163, CD177, CD19, CD207, CD209, CD22, CD248, CD27, CD274, CD276, CD2AP, CD300A, CD300E, CD300LG, CD320, CD33, CD36, CD37, CD38, CD40,
CD44, CD46, CD47, CD48, CD53, CD55, CD58, CD59, CD5L, CD63, CD7, CD70, CD74, CD79B, CD81, CD82, CD84, CD86, CD9, CD93, CDC37, CDC37L1, CDC42, CDC42BPA, CDC42BPB,
CDC42SE2, CDC50A, CDH1, CDH11, CDH13, CDH15, CDH16, CDH2, CDH6, CDHR2, CDHR5, CDK1, CDK16, CDK5RAP2, CDKL1, CDSN, CEACAM1, CEACAM5, CEACAM8, CEL, CEMIP, CEMIP2, CEP131, CEP250, CEP290,
CES3, CETP, CFAP20, CFAP70, CFB, CFD, CFH, CFHR1, CFHR3, CFI, CFL1, CFL2, CFTR, CHCHD3, CHD2, CHGA, CHGB, CHI3L1, CHIC1, CHIC2, CHID1, CHL1, CHMP1A, CHMP1B, CHMP2A,
CHMP2B, CHMP3, CHMP4A, CHMP4B, CHMP4C, CHMP5, CHMP6, CHP1, CHST14, CHTF8, CIB1, CILP, CILP2, CIMAP3, CISD1, CKAP4, CKB, CKMT1A, CKMT1B, CLASP1, CLCA1, CLCA4, CLCF1, CLCN3, CLDN11,
CLDN2, CLDN3, CLDN5, CLEC14A, CLEC3B, CLIC1, CLIC3, CLIC4, CLIC5, CLIC6, CLINT1, CLIP1, CLK3, CLMP, CLN3, CLN5, CLPS, CLRN3, CLSTN1, CLSTN3, CLTA, CLTB, CLTC, CLTCL1, CLTRN,
CLU, CLVS1, CLVS2, CMBL, CMPK1, CMTM6, CNDP2, CNFN, CNGA2, CNGA4, CNGB1, CNIH1, CNIH2, CNIH3, CNKSR2, CNN2, CNP, CNST, CNTLN, CNTN1, COASY, COBLL1, COCH, COL12A1, COL14A1,
COL15A1, COL18A1, COL1A1, COL1A2, COL4A2, COL5A1, COL5A3, COL6A1, COL6A2, COL6A3, COL7A1, COL8A1, COLEC12, COMMD1, COMMD7, COMMD9, COMP, COMT, COPA, COPB1, COPB2, COPE, COPG1, COPG2, COPS4,
COPS5, COPS6, COPS8, COPZ1, COPZ2, CORO1A, CORO1B, CORO7, CORO7-PAM16, COTL1, COX4I1, COX5A, COX5B, COX7A2, COXFA4, CP, CPA3, CPB2, CPD, CPE, CPM, CPN2, CPNE1, CPNE3, CPNE4,
CPNE5, CPNE6, CPNE7, CPNE8, CPNE9, CPPED1, CPQ, CPVL, CPZ, CR1, CR2, CRABP2, CRB2, CRB3, CRCP, CREB5, CREG1, CRHBP, CRIM1, CRISP3, CRISPLD1, CRISPLD2, CRK, CRKL, CRNN,
CROCC, CRP, CRTAC1, CRTC2, CRYAA, CRYAB, CRYL1, CRYM, CRYZ, CS, CSE1L, CSF1, CSH1, CSH2, CSK, CSNK2B, CSPG4, CSPG5, CSRP1, CST3, CST4, CST5, CST6, CSTA, CSTB,
CTBS, CTDSP1, CTDSPL, CTH, CTLA4, CTNNA1, CTNNB1, CTNND1, CTNS, CTSA, CTSB, CTSC, CTSD, CTSE, CTSF, CTSG, CTSH, CTSL, CTSV, CTSW, CTSZ, CTTN, CTTNBP2, CUBN, CUL3,
CUL4B, CUTA, CUX2, CUZD1, CXADR, CXCL12, CXCR4, CYB5A, CYB5R1, CYB5R3, CYBA, CYBB, CYBRD1, CYFIP1, CYFIP2, CYLC1, CYP2J2, CYP4A11, CYRIB, CYS1, CYSRT1, CYSTM1, CZIB, DAAM2, DAB2,
DAB2IP, DAD1, DAG1, DARS1, DBH, DBI, DBNL, DCD, DCT, DCTD, DCTN2, DCXR, DDAH1, DDAH2, DDB1, DDC, DDHD2, DDR1, DDR2, DDT, DDTL, DDX11, DDX19B, DDX23, DDX3X,
DDX5, DECR1, DEFA1, DEFA1B, DEFA3, DEFA4, DEFA5, DEFB1, DENND1A, DENND1B, DENND1C, DENND4C, DERA, DES, DGKD, DGKI, DHRS2, DHRS4, DHX36, DIP2B, DIPK2A, DISC1, DISP3, DKFZP686D09174, DLD,
DLG1, DLG4, DLK2, DLST, DMBT1, DMKN, DMTN, DMXL2, DNAJA1, DNAJA2, DNAJB1, DNAJB4, DNAJB9, DNAJC11, DNAJC13, DNAJC14, DNAJC3, DNAJC5, DNAJC7, DNASE1, DNASE1L1, DNASE2, DNHD1, DNM1, DNM1L,
DNM2, DNM3, DNPH1, DOC2A, DOCK10, DOCK2, DOP1B, DPEP1, DPP3, DPP4, DPP6, DPP7, DPT, DPYS, DPYSL2, DPYSL3, DRC9, DRD2, DRD3, DSC1, DSC2, DSG1, DSG2, DSG3, DSP,
DST, DSTN, DTNBP1, DUOX2, DUSP16, DUSP23, DUSP26, DUSP3, DUT, DVL1, DVL2, DYNC1H1, DYNC2H1, DYNC2I1, DYNLL1, DYNLRB2, DYNLT1, DYNLT4, DYSF, EBAG9, EBP, ECE1, ECE2, ECH1, ECHDC1,
ECHS1, ECI1, ECM1, ECPAS, ECRG4, EDF1, EDIL3, EDN1, EEA1, EEF1A1, EEF1AKMT1, EEF1E1, EEF1G, EEF2, EFEMP1, EFEMP2, EFHD1, EFNA1, EFNB1, EFR3A, EGF, EGFR, EHD1, EHD2, EHD3,
EHD4, EIF2S1, EIF2S3, EIF3B, EIF3E, EIF3H, EIF3I, EIF3K, EIF4A1, EIF4E, EIF5A, EIF6, ELANE, ELAPOR1, ELFN1, ELOB, EMILIN1, EML5, ENDOD1, ENKUR, ENO1, ENO2, ENO3, ENOPH1, ENPEP,
ENPP3, ENPP4, ENPP6, ENTPD1, ENTPD2, ENTPD5, ENTPD6, ENTPD7, EPB41L2, EPCAM, EPDR1, EPHA10, EPHB1, EPHB4, EPHX2, EPN2, EPN3, EPS15, EPS8, EPS8L1, EPS8L2, EPX, EQTN, ERAP1, ERG28,
ERLIN2, ERMN, ERP29, ERP44, ERV3-1, ESAM, ESD, ETFA, ETFB, EVPL, EXOC3, EXOC3L1, EXOSC9, EXT2, EXTL2, EYS, EZR, F11, F11R, F12, F13A1, F2, F3, F5, F8,
F9, FABP1, FABP3, FABP4, FABP5, FABP9, FAH, FAM151A, FAM162A, FAM168B, FAM170B, FAM171A1, FAM209A, FAM20A, FAM20C, FAM234A, FAM3B, FAM3C, FAS, FASLG, FASN, FAT1, FAT2, FAT4, FBL,
FBLN1, FBLN2, FBLN5, FBLN7, FBN1, FBP1, FBP2, FBXO2, FCER2, FCGBP, FCGR1A, FCGR1BP, FCGR2A, FCGR3A, FCGR3B, FCHO2, FCN2, FCRL4, FERMT3, FES, FETUB, FFAR4, FGA, FGB, FGF9,
FGFR1, FGFR2, FGFR3, FGFR4, FGFRL1, FGG, FGL1, FGL2, FGR, FH, FHIT, FIBP, FIGNL1, FKBP1A, FKBP2, FKBP4, FKBP5, FLG2, FLNA, FLNB, FLOT1, FLOT2, FLRT1, FLRT2, FMN2,
FMNL1, FN1, FNBP1, FNBP1L, FNDC11, FNDC3A, FOLH1, FOLR1, FREM2, FRK, FRMPD1, FSCN1, FSHB, FSTL1, FSTL3, FSTL4, FTCD, FTH1, FTL, FUCA1, FUCA2, FURIN, FUT2, FUT3, FUT6,
FUT8, FUZ, FXR2, FXYD2, FXYD3, FZD2, FZD4, FZD5, FZD6, G6PD, GAA, GABARAPL1, GABRA2, GABRB2, GAD1, GAD2, GAL, GAL3ST4, GALC, GALE, GALK1, GALM, GALNS, GALNT15, GALNT16,
GALNT2, GALNT3, GALNT4, GALNT7, GAMT, GANAB, GAPDH, GAREM2, GARS1, GART, GAS6, GATD1, GATM, GBA1, GBE1, GBP6, GC, GCA, GCG, GCHFR, GCNT3, GDA, GDE1, GDF15, GDF2,
GDI2, GDPD3, GEMIN4, GEN1, GET3, GFPT1, GFRA1, GFRA4, GFUS, GGA2, GGACT, GGCT, GGH, GGNBP2, GGT1, GGT2P, GGT6, GGTLC2, GGTLC3, GHITM, GHRHR, GHRL, GINM1, GIP, GIPC1,
GIPC2, GJA1, GK, GK2, GLA, GLB1, GLG1, GLIPR1L1, GLIPR2, GLO1, GLOD4, GLRX, GLRX3, GLTP, GLUL, GLYAT, GM2A, GMDS, GMPPA, GMPPB, GNA11, GNA13, GNA14, GNAI1, GNAI2,
GNAI3, GNAL, GNAQ, GNAS, GNAT3, GNAZ, GNB1, GNB2, GNB3, GNB4, GNG10, GNG12, GNG2, GNG4, GNG5, GNG7, GNPDA1, GNPTG, GNRH1, GNS, GOLGA2, GOLGA4, GOLGA5, GOLGA7, GOLIM4,
GOLM1, GOPC, GOSR1, GOSR2, GOT1, GOT2, GP1BA, GP2, GP5, GP6, GPA33, GPC1, GPC3, GPC4, GPD1, GPD1L, GPER1, GPHRB, GPI, GPLD1, GPM6A, GPNMB, GPR107, GPR143, GPR155,
GPR161, GPR180, GPRASP3, GPRC5A, GPRC5B, GPRC5C, GPT, GPX1, GPX2, GPX3, GPX4, GRB2, GREB1, GRHPR, GRIA1, GRIA2, GRIA3, GRIA4, GRID1, GRIN1, GRIN2A, GRIP1, GRM5, GRN, GSN,
GSR, GSS, GSTA1, GSTA2, GSTA3, GSTA5, GSTCD, GSTK1, GSTM2, GSTM3, GSTO1, GSTO2, GSTP1, GSTT1, GSTT2, GSTT2B, GUCA2A, GUCA2B, GUSB, GYG1, GYPA, H1-4, H1-5, H1-8, H2AC1,
H2AC11, H2AC12, H2AC13, H2AC14, H2AC15, H2AC16, H2AC17, H2AC18, H2AC20, H2AC21, H2AC25, H2AC4, H2AC6, H2AC7, H2AC8, H2AJ, H2AX, H2AZ1, H2AZ2, H2BC10, H2BC13, H2BC14, H2BC15, H2BC18, H2BC21,
H2BC4, H2BC5, H2BC6, H2BC7, H2BC8, H2BC9, H3-3A, H3-3B, H3-4, H3C1, H3C10, H3C11, H3C12, H3C15, H3C2, H3C3, H3C4, H3C6, H3C7, H3C8, H4C1, H4C11, H4C12, H4C13, H4C14,
H4C15, H4C16, H4C2, H4C3, H4C4, H4C5, H4C6, H4C8, H4C9, HAAO, HADHB, HAGH, HAO2, HAP1, HAVCR2, HAX1, HBA1, HBA2, HBB, HBEGF, HBM, HBS1L, HBZ, HCK, HCRT,
HDAC11, HDDC2, HDHD2, HEATR5B, HEBP1, HEBP2, HERC3, HEXA, HEXB, HGD, HGF, HGS, HIBCH, HID1, HIKESHI, HILPDA, HINT1, HINT3, HIP1, HIP1R, HIRA, HLA-A, HLA-B, HLA-C, HLA-DMA,
HLA-DPA1, HLA-DPB1, HLA-DQA2, HLA-DRA, HLA-DRB1, HLA-DRB5, HLA-E, HLA-F, HLA-G, HM13, HMCN1, HNMT, HNRNPA1, HNRNPA2B1, HNRNPC, HNRNPD, HNRNPDL, HNRNPK, HNRNPL, HNRNPM, HOGA1, HP, HPCAL1, HPD, HPGD,
HPN, HPR, HPRT1, HPS1, HPS4, HPX, HRG, HRNR, HS6ST2, HSP90AA1, HSP90AB1, HSP90B1, HSPA12A, HSPA13, HSPA2, HSPA4, HSPA5, HSPA6, HSPA8, HSPA9, HSPB1, HSPD1, HSPE1, HSPG2, HSPH1,
HTR2A, HTRA1, HTT, HUWE1, HYAL1, HYAL2, HYOU1, I3L2F9, IAH1, IARS1, IBSP, ICA1, ICAM1, ICAM2, ICAM3, ICOSLG, IDH1, IDH2, IDUA, IER3IP1, IFITM3, IFNGR2, IFT20, IFT25, IFT74,
IGF1, IGF2, IGF2R, IGFALS, IGFBP2, IGFBP3, IGFBP6, IGFBP7, IGLL1, IGLL5, IGSF11, IGSF8, IL10RB, IL15RA, IL18, IL18BP, IL1B, IL1RN, IL33, IL6ST, IMPA1, IMPDH2, INHBC, INKA1, INPP5A,
INPP5B, INPP5F, INS, INSR, IQCB1, IQCF1, IQGAP1, IQGAP2, IQUB, IRF6, IRGM, ISLR, ISOC1, IST1, ITCH, ITFG1, ITGA1, ITGA2B, ITGA3, ITGA4, ITGAL, ITGAM, ITGAV, ITGB1, ITGB1BP1,
ITGB2, ITGB3, ITGB4, ITGB5, ITGB6, ITGB7, ITGB8, ITIH1, ITIH2, ITIH3, ITIH4, ITLN1, ITM2A, ITM2B, ITM2C, ITPR1, ITPR2, ITPR3, ITSN1, ITSN2, IVL, IZUMO1, JADE2, JCHAIN, JMJD8,
JUP, KALRN, KCNA1, KCNG2, KCNJ4, KCNK1, KCNK9, KCNMA1, KCNQ1, KCTD12, KDELR1, KDELR2, KDELR3, KDR, KHK, KIAA0319L, KIF12, KIF1B, KIF27, KIF3A, KIF3B, KIF5B, KIFAP3, KIFC3, KIRREL1,
KIT, KL, KLC1, KLHL12, KLK1, KLK11, KLK12, KLK13, KLK14, KLK2, KLK3, KLK5, KLK7, KLKB1, KMO, KNG1, KNL1, KPLCE, KPNA3, KPNA4, KPNB1, KPRP, KRT1, KRT10, KRT12,
KRT13, KRT14, KRT15, KRT16, KRT17, KRT18, KRT19, KRT2, KRT24, KRT25, KRT26, KRT27, KRT28, KRT3, KRT31, KRT32, KRT33B, KRT34, KRT35, KRT36, KRT37, KRT38, KRT5, KRT6A, KRT6B,
KRT6C, KRT7, KRT71, KRT72, KRT73, KRT74, KRT75, KRT76, KRT77, KRT78, KRT79, KRT8, KRT84, KRT86, KRT9, LACRT, LAD1, LAIR1, LAMA2, LAMA3, LAMA4, LAMA5, LAMB1, LAMB2, LAMC1,
LAMP1, LAMP2, LAMP3, LAMP5, LAMTOR1, LAMTOR2, LAMTOR3, LANCL1, LAP3, LASP1, LAT2, LBP, LCAT, LCK, LCN1, LCN2, LCP1, LDHA, LDHAL6A, LDHB, LDHC, LDLR, LEFTY2, LGALS1, LGALS3,
LGALS3BP, LGALS7, LGALS7B, LGALS8, LGALS9, LGI3, LGMN, LHB, LIFR, LILRA5, LILRB4, LIN7A, LIN7C, LIPA, LMAN1, LMAN1L, LMAN2, LMAN2L, LMBRD1, LNPEP, LOC101060440, LOC81691, LOXL1, LOXL4, LPL,
LPO, LRG1, LRGUK, LRIG3, LRP1, LRP2, LRRC15, LRRC26, LRRC57, LRRK2, LRRN4, LSM6, LSP1, LSR, LTA4H, LTBP2, LTBP3, LTBP4, LTF, LUM, LUZP1, LXN, LY75, LYN, LYNX1
